Compound: GW853606X
Species: Homo sapiens
Database: DSigDB
Evidence: kinase inhibitor profiling, GSK panel

Targets (1):
- PLK1 (polo like kinase 1): 5.65% of control activity at 1uM
